# Papiine alphaherpesvirus 2 helicase-primase helicase subunit (gene: UL5)

Organism: Homo sapiens
Source: Enrichr library Virus-Host PPI P-HIPSTer 2020
Set type: human proteins that interact, or are predicted to interact, with a virus or viral protein
Resource: http://phipster.org/

Genes (184):
AAK1, ABI1, ABI3, ABL1, ACAP1, ANTXRL, AP2A1, APP, ARAP1, ARHGAP10, ARHGAP17, ARHGAP44, ARHGEF11, ARHGEF37, ARL13B, ARRB2, ARTN, ATM, ATRX, BAG3, BAG6, BLNK, BRCA1, BRD4, BTBD10,
CBLB, CCNT1, CD8A, CD96, CDX2, CFTR, CHD3, CIC, COBL, CPSF6, CSNK2A1, CUL1, CUL3, CYLD, DAAM1, DGKD, DIAPH1, DLGAP1, DLGAP2, DLGAP4, DOCK1, DOK2, EGFR, ENAH, EP300,
ESR1, EVL, EZR, FASLG, FHAD1, FMNL1, FN1, FNBP4, FYN, GAB1, GAB2, GAB3, GAB4, GP6, GPKOW, GRB2, GSK3B, HCK, HEG1, HOXD8, HSP90AB1, HSPA4, HSPA5, HSPA8, HTT,
IRS2, IRS4, ITCH, KIN, KMT2B, KMT2E, LCP2, LILRB1, LMTK3, MAP3K14, MAP4K1, MAP4K3, MAP4K5, MYC, MYO15B, NAA38, NBEAL2, NPM1, PCLO, PDE4D, PGR, PHETA1, PIK3AP1, PIK3C2B, PIK3R1,
PLEKHH3, PML, PRDM15, PTK2, PTPN23, R3HDM1, RAD23B, RBBP6, RBM27, REPS1, RERE, RIMBP3, RIMBP3B, RIN3, RPS4X, SBK3, SEC16A, SETD1A, SETD2, SETDB1, SF1, SFN, SH2D1B, SH2D6, SH3BP1,
SH3KBP1, SHANK3, SKIDA1, SMAD3, SNRPE, SNRPGP15, SORBS1, SORBS2, SOS1, SOS2, SOX30, SPRR2A, SQSTM1, SRC, SRCIN1, SRGAP3, SRPK2, SRRM1, STAC2, STAMBP, STAT1, STAT3, SYNJ1, TAB3, TAP1,
TAP2, TARS1, TERF1, TERF2, THSD4, TNRC18, TP53, TRERF1, TRIB3, TRIM28, UBC, UBD, UNCX, USP8, VARS1, VCAM1, VCL, VCP, WAS, WASF1, WASF2, WASL, WBP11, WIPF1, WT1,
YWHAB, YWHAE, YWHAG, YWHAH, YWHAQ, YWHAZ, ZFP36L2, ZIC5, ZNF526
